Organism: Homo sapiens
Source: DISEASES (Jensen lab), knowledge channel; confidence from 1 to 5

Genes annotated directly (1):
- NSDHL (NAD(P) dependent 3-beta-hydroxysteroid dehydrogenase NSDHL): confidence 5, MedlinePlus

Term: CHILD syndrome
A syndrome characterized by congenital hemidysplasia, ichythyosiform erythrodema, and limb defects that has material basis in heterozygous mutation in the NSDHL gene on chromosome Xq28.
Identifier: DOID:0111822
Synonyms: CHILD nevus; congenital hemidysplasia with ichthyosiform erythroderma and limb defects; congenital hemidysplasia with ichthyosiform nevus and limbs defects; unilateral ichthyosiform erythroderma, with ipsilateral malformations, especially absence deformity of limbs
Parent terms: is a autosomal recessive congenital ichthyosis; is a X-linked dominant disease; is a syndrome; is a Congenital Limb Deformities; is a Multiple Abnormalities
